snRNA pseudouridine synthesis
Aspergillus nidulans FGSC A4, Gene Ontology annotations

The intramolecular conversion of uridine to pseudouridine in an snRNA molecule.

Identifier: GO:0031120
Parent terms: is a pseudouridine synthesis; is a snRNA modification
Aspect: biological process
Evidence codes: IBA biological aspect of ancestor; IEA electronic annotation

Genes annotated directly (3):
- ANIA_00695 (uncharacterized protein): involved in, IBA
- ANIA_08254 (snoRNP complex protein nop10): involved in, IBA
- cbf5 (pseudouridine synthase swoC): involved in, IBA

Genes annotated directly: involved in, IEA (4):
ANIA_00984, ANIA_01319, ANIA_06165, ANIA_10712
